Organism: Homo sapiens
Source: miEAA, GO Annotations indirect mature

microRNAs (149):
- hsa-miR-1-3p
- hsa-miR-122-5p
- hsa-miR-1229-3p
- hsa-miR-1231
- hsa-miR-1257
- hsa-miR-125b-5p
- hsa-miR-1277-5p
- hsa-miR-1285-3p
- hsa-miR-130a-3p
- hsa-miR-137-3p
- hsa-miR-141-3p
- hsa-miR-142-5p
- hsa-miR-145-5p
- hsa-miR-146a-3p
- hsa-miR-1470
- hsa-miR-148a-3p
- hsa-miR-148b-3p
- hsa-miR-153-5p
- hsa-miR-155-5p
- hsa-miR-186-5p
- hsa-miR-190a-3p
- hsa-miR-193a-3p
- hsa-miR-1976
- hsa-miR-199a-5p
- hsa-miR-19a-3p
- hsa-miR-19b-1-5p
- hsa-miR-19b-3p
- hsa-miR-200a-3p
- hsa-miR-203b-3p
- hsa-miR-21-5p
- hsa-miR-2114-3p
- hsa-miR-218-5p
- hsa-miR-223-5p
- hsa-miR-23a-5p
- hsa-miR-23b-5p
- hsa-miR-26b-5p
- hsa-miR-27a-5p
- hsa-miR-2909
- hsa-miR-297
- hsa-miR-29b-3p
- hsa-miR-3065-5p
- hsa-miR-31-5p
- hsa-miR-3120-5p
- hsa-miR-3170
- hsa-miR-3183
- hsa-miR-3187-5p
- hsa-miR-32-5p
- hsa-miR-320a-3p
- hsa-miR-335-5p
- hsa-miR-342-5p
- hsa-miR-3529-3p
- hsa-miR-361-3p
- hsa-miR-3650
- hsa-miR-3661
- hsa-miR-3679-3p
- hsa-miR-3690
- hsa-miR-375-3p
- hsa-miR-378a-3p
- hsa-miR-378b
- hsa-miR-378c
- hsa-miR-378d
- hsa-miR-378e
- hsa-miR-378f
- hsa-miR-378g
- hsa-miR-378h
- hsa-miR-378i
- hsa-miR-3909
- hsa-miR-3911
- hsa-miR-3924
- hsa-miR-422a
- hsa-miR-4260
- hsa-miR-4446-5p
- hsa-miR-4455
- hsa-miR-4464
- hsa-miR-4486
- hsa-miR-4501
- hsa-miR-450a-2-3p
- hsa-miR-4517
- hsa-miR-4539
- hsa-miR-4643
- hsa-miR-4651
- hsa-miR-466
- hsa-miR-4664-5p
- hsa-miR-4667-3p
- hsa-miR-4690-3p
- hsa-miR-4723-3p
- hsa-miR-4724-5p
- hsa-miR-4728-3p
- hsa-miR-4748
- hsa-miR-4766-5p
- hsa-miR-4789-3p
- hsa-miR-4790-3p
- hsa-miR-493-5p
- hsa-miR-495-3p
- hsa-miR-5009-5p
- hsa-miR-5011-5p
- hsa-miR-505-5p
- hsa-miR-510-3p
- hsa-miR-511-3p
- hsa-miR-5189-5p
- hsa-miR-541-3p
- hsa-miR-5572
- hsa-miR-5579-5p
- hsa-miR-5580-3p
- hsa-miR-5583-3p
- hsa-miR-567
- hsa-miR-5685
- hsa-miR-5688
- hsa-miR-574-5p
- hsa-miR-608
- hsa-miR-6081
- hsa-miR-612
- hsa-miR-619-3p
- hsa-miR-628-5p
- hsa-miR-631
- hsa-miR-654-5p
- hsa-miR-6737-5p
- hsa-miR-6740-5p
- hsa-miR-6747-5p
- hsa-miR-6752-5p
- hsa-miR-6769a-5p
- hsa-miR-6769b-3p
- hsa-miR-6769b-5p
- hsa-miR-6793-3p
- hsa-miR-6812-5p
- hsa-miR-6817-3p
- hsa-miR-6819-3p
- hsa-miR-6819-5p
- hsa-miR-6823-3p
- hsa-miR-6826-3p
- hsa-miR-6832-3p
- hsa-miR-6845-3p
- hsa-miR-6852-3p
- hsa-miR-6855-5p
- hsa-miR-6860
- hsa-miR-6867-5p
- hsa-miR-6873-3p
- hsa-miR-6877-3p
- hsa-miR-7-1-3p
- hsa-miR-7-2-3p
- hsa-miR-7110-3p
- hsa-miR-7111-3p
- hsa-miR-7847-3p
- hsa-miR-8058
- hsa-miR-9-5p
- hsa-miR-92a-2-5p
- hsa-miR-92a-3p
- hsa-miR-92b-3p
- hsa-miR-95-5p

microRNA set: hair follicle morphogenesis (GO:0031069)
